regulation of cell-substrate adhesion
Homo sapiens, Harmonizome dataset GO Biological Process Annotations 2023

Any process that modulates the frequency, rate or extent of cell-substrate adhesion. Cell-substrate adhesion is the attachment of a cell to the underlying substrate via adhesion molecules. (Gene Ontology, GO_0010810)

Link: http://amigo.geneontology.org/amigo/term/GO_0010810
Set type: biological process
Association: gene-biological process associations from curated gene annotations
Measurement: association by literature curation

Genes (45):
RELL2, TBCD, PKP2, MYADM, PDGFB, ABI3BP, PIK3CB, DMTN, WNT1, THY1, WASHC2C, VIT, NOTCH1, ECM2, SPOCK1, PLG, MINK1, PTK2, LIMS1, PKHD1, RAC1, JAK2, ARL2, CX3CL1, GCNT2,
CORO1C, RHOA, AGR2, RSU1, PTPRO, CORO2B, NF1, NDNF, FBLN2, PDPN, FZD7, CCDC80, FZD4, ATXN3, PPM1F, ALOX15, NPNT, BST1, TSC1, RAC2
